Organism: Homo sapiens
Source: miEAA, NPInter mature

microRNAs (123):
- hsa-miR-548c-3p
- hsa-miR-770-5p
- hsa-miR-520b-3p
- hsa-miR-302f
- hsa-miR-520a-3p
- hsa-miR-466
- hsa-miR-6766-3p
- hsa-miR-449c-3p
- hsa-miR-1297
- hsa-miR-542-3p
- hsa-miR-1227-3p
- hsa-miR-143-3p
- hsa-miR-302b-3p
- hsa-miR-26b-3p
- hsa-miR-371a-3p
- hsa-miR-182-3p
- hsa-miR-33b-3p
- hsa-miR-548t-5p
- hsa-miR-1-3p
- hsa-miR-125a-3p
- hsa-miR-660-5p
- hsa-miR-20b-3p
- hsa-miR-34a-3p
- hsa-miR-3168
- hsa-miR-3120-3p
- hsa-miR-618
- hsa-miR-4263
- hsa-miR-106a-3p
- hsa-miR-26a-2-3p
- hsa-miR-200b-3p
- hsa-miR-548h-5p
- hsa-miR-26a-1-3p
- hsa-miR-1200
- hsa-miR-449a
- hsa-miR-519d-3p
- hsa-miR-302e
- hsa-miR-4317
- hsa-miR-548j-5p
- hsa-miR-549a-3p
- hsa-miR-548a-5p
- hsa-miR-7-2-3p
- hsa-miR-449b-3p
- hsa-miR-506-3p
- hsa-miR-124-3p
- hsa-miR-34b-3p
- hsa-miR-3200-3p
- hsa-miR-519b-3p
- hsa-miR-338-3p
- hsa-miR-18b-3p
- hsa-miR-373-3p
- hsa-miR-203a-3p
- hsa-miR-876-3p
- hsa-miR-345-5p
- hsa-miR-548d-3p
- hsa-miR-935
- hsa-miR-519a-3p
- hsa-miR-603
- hsa-miR-302a-3p
- hsa-miR-4273
- hsa-miR-519c-3p
- hsa-miR-586
- hsa-miR-103a-2-5p
- hsa-miR-106b-3p
- hsa-miR-199a-3p
- hsa-miR-1202
- hsa-miR-425-5p
- hsa-miR-515-3p
- hsa-miR-1827
- hsa-miR-34c-3p
- hsa-miR-4286
- hsa-miR-1256
- hsa-miR-520d-3p
- hsa-miR-136-3p
- hsa-miR-575
- hsa-miR-520e-3p
- hsa-miR-520g-3p
- hsa-miR-3159
- hsa-miR-144-3p
- hsa-miR-101-3p
- hsa-miR-526b-3p
- hsa-miR-613
- hsa-miR-302c-3p
- hsa-miR-548b-3p
- hsa-miR-570-3p
- hsa-miR-521
- hsa-miR-532-3p
- hsa-miR-33a-3p
- hsa-miR-146a-3p
- hsa-miR-18a-3p
- hsa-miR-548m
- hsa-miR-4301
- hsa-miR-137-3p
- hsa-miR-1246
- hsa-miR-580-3p
- hsa-miR-940
- hsa-miR-520c-3p
- hsa-miR-431-3p
- hsa-miR-93-3p
- hsa-miR-17-3p
- hsa-miR-519e-3p
- hsa-miR-219a-1-3p
- hsa-miR-4307
- hsa-miR-3143
- hsa-miR-20a-3p
- hsa-miR-4782-3p
- hsa-miR-186-3p
- hsa-miR-16-1-3p
- hsa-miR-520h
- hsa-miR-576-3p
- hsa-miR-155-3p
- hsa-miR-141-3p
- hsa-miR-340-3p
- hsa-miR-105-3p
- hsa-miR-142-3p
- hsa-miR-1909-3p
- hsa-miR-372-3p
- hsa-miR-125b-2-3p
- hsa-miR-3126-3p
- hsa-miR-487b-3p
- hsa-miR-4277
- hsa-miR-628-3p
- hsa-miR-302d-3p
- hsa-miR-206

microRNA set: ZNF148
